PIWIL1 (Homo sapiens): relations recorded in curated interaction databases

PIWIL1 interacts with ATXN1 (IntAct) [PMID 32814053]; BAG2 (IntAct/BioGRID) [PMID 24981860]; CACYBP (IntAct) [PMID 25036637]; DICER1 (IntAct/BioGRID) [PMID 14749716]; DNM2 (IntAct) [PMID 32814053]; FKBP5 (IntAct) [PMID 25036637]; HSF2 (IntAct) [PMID 25036637]; HSP90AA1 (IntAct) [PMID 25036637]; HTT (IntAct) [PMID 32814053]; JPH3 (IntAct) [PMID 32814053]; NUDC (IntAct) [PMID 25036637]; NUDCD3 (IntAct) [PMID 25036637]; PDE6B (BioGRID) [PMID 33961781]; PTGES3 (IntAct) [PMID 25036637]; RNF8 (BioGRID) [PMID 28552346]; SND1 (IntAct/DIP) [PMID 20937909]; STMN1 (BioGRID) [PMID 26317901]; SUGT1 (IntAct) [PMID 25036637]; TDRKH (IntAct/DIP/BioGRID) [PMID 20937909, 24981860, 33961781]; TP53 (BioGRID) [PMID 20308539]; TP63 (BioGRID) [PMID 20308539]; TP73 (BioGRID) [PMID 20308539]; TRIM54 (IntAct/BioGRID) [PMID 31391242]; TUBA1B (BioGRID) [PMID 26317901]; TUBB3 (BioGRID) [PMID 26317901].